# Lymphoma_Sriuranpong04_670genes_Epithelium(N)Metaplastic/DisplasticLesions

Organism: Homo sapiens
Source: GeneSigDB
Tissue: Lymphoma
Study organism: Human
Platform: Incyte Genomics
Source paper: PMID 15297395, SuppTable41

Supplemental Table 4. List of genes differentially expressed in normal nasopharyngeal epithelium (N) and metaplastic and displastic epithelium (R).   

Genes (387):
AAR2, ABCA1, ABCF2, ABLIM1, AC006276.1, ACACB, ACAT1, ACHE, ACVR1, ACYP1, ADAM11, ADD1, ADRB3, AGRP, AKAP4, AKAP9, AKNA, ALDH6A1, ALDH7A1, ALOX12, AMY2B, ARHGEF7, ARLN, ART3, ARVCF,
ASCL1, ASL, ATP4B, ATP9A, ATP9B, ATXN2, AXIN2, AXL, B4GALT6, BAZ2B, BCL3, BCL6, BGN, BID, BLZF1, BMI1, BRD2, BRD8, BSCL2, BTN3A1, BTN3A2, C1QB, C3, C4A, CACNB1,
CACNB2, CACNB3, CAV1, CCDC93, CCL13, CCL17, CCL7, CCNB1, CCNL2, CCR2, CD99, CDC16, CDH15, CDH6, CDIPT, CDK10, CDK3, CDK5R1, CEACAM3, CELF6, CES1, CFAP206, CHIT1, CHST1, CILP,
CIRBP, CLBA1, CLDN1, CLK1, CLMN, CNN1, COASY, COG8, COL8A1, COL9A3, COQ7, CORO2A, COX15, CRHR1, CRIP2, CTBP1, CTNNAL1, CTSO, CUL4A, CX3CL1, CYFIP2, CYP2J2, DCUN1D1, DDAH2, DDIAS,
DDO, DDX5, DEAF1, DHODH, DIO2, DMTF1, DNAJC4, DNTT, DOCK1, DRC4, DTNB, ECM1, EMD, EML1, ENO2, ENTPD1, ENTPD6, EP400, EPS8, EREG, ETV2, EXOSC9, EXT2, FAM219B, FARP1,
FARP2, FBLN5, FBXO7, FCGRT, FCN2, FHL1, FMOD, FN1, FRK, FRS3, FSTL5, FURIN, FUT1, FZD7, GABRA3, GALC, GALNS, GGA2, GJB5, GLG1, GNRH1, GOLGB1, GPR143, GSE1, GSS,
GTF2E1, GTF3A, GTPBP8, HDC, HDLBP, HLA-DMA, HLA-DMB, HLA-DQB1, HLA-DRB5, HPS1, HSPA1L, IAPP, IDS, IGF1R, IL10RA, IL11, IL13RA1, IL33R, IL4, ILF3, ILK, INS, INSR, ITGAE, ITGB2,
KCNMA1, KCNMB1, KCNMB3, KIAA1958, KIF13B, KIF14, KIF3B, KIF5A, KLF7, KLK6, KLKB1, KLRC2, LDLRAD4, LHB, LMO1, LPAR2, LSS, LTF, LY6H, LYPLA1, M6PR, MANBA, MAP3K10, MAP4K4, MAPKBP1,
MARCHF6, MARS2, MASP2, MBTPS1, MCM3AP, MCTP2, MDFI, MDM2, MDN1, MED14, MEN1, METTL3, MGLL, MMP11, MOCOS, MPDZ, MPHOSPH9, MRPS27, MTM1, MUC5B, MXI1, MYH10, MYH8, MYO1B, MYO9A,
NACAD, NAGLU, NBL1, NCBP3, NDUFA10, NDUFV1, NEIL1, NEIL2, NEK9, NFS1, NGF, NISCH, NPHP4, NPIPA1, NR3C2, NR4A3, NSMCE4A, NUMB, NXF1, NXPH1, OFD1, OGG1, OSBPL5, OVOL1, OXA1L,
OXSM, P3H4, PAX2, PAX8, PCDH8, PDK3, PDZK1, PER1, PEX10, PFAS, PHF2, PHKA2, PHKG1, PHYH, PIGF, PIGQ, PKD1, PLA2G1B, PLA2G6, PLCH2, PLEKHF2, PLSCR1, PNLIPRP1, PNN, POLR3F,
PPHLN1, PPM1B, PPP1R13B, PRL, PSMB2, PTPRT, PTTG1IP, QARS, RAB22A, RAB28, RAB4B, RAD54L2, RALA, RANBP17, RARRES1, RBM14, RBM5, RBM6, RGR, RHOBTB1, RIPK1, RN7SK, RNASE4, RP11-38P22.2, RP11-993B23.3,
RPIA, RPL37A, RUSF1, SAA2, SACM1L, SCEL, SCNN1A, SCTR, SDS, SELENBP1, SEMA4D, SERPINB2, SERPINB6, SERPINF1, SETBP1, SF1, SF3B1, SIRT1, SLC10A1, SLC10A2, SLC16A1, SLC23A1, SLC50A1, SLIT1, SMARCD3,
SNCB, SNCG, SNRNP200, SON, SOX17, SPARCL1, SPATA20, SPG7, SPIB, SPOCD1, SPOP, SPRR1A, SPRR3, SSH3, SULT1A3, SULT2B1, TAF1C, TAF7, TAP2, TBP, TBX5, TCAP, TCEA2, TGFBR3, THOC5,
TIAL1, TIGAR, TLE2, TM4SF5, TMEM94, TNFRSF14, TNFSF11, TOP2B, TRAP1, TRGV9, TRIM16, TRIM2, TSHR, TSPOAP1, TTC3, TTC4, UBE2G2, UBE2L3, UPK1A, USP11, VAMP3, VLDLR, VPS39, VSNL1, WASL,
XPNPEP1, ZBTB14, ZBTB4, ZG16, ZNF165, ZNF204P, ZNF211, ZNF226, ZNF263, ZNF266, ZNF3, ZNF804A
